Disease: linear skin defects with multiple congenital anomalies 1
Species: Danio rerio
Database: Alliance of Genome Resources disease annotations
Description: A syndromic microphthalmia characterized by unilateral or bilateral microphthalmia and linear skin defects on the face and neck in females and in utero lethality in males that has material basis in heterozygous or hemizygous mutation in the HCCS gene on chromosome Xp22.2.
Identifier: DOID:0111808
Synonyms: LSDMCA1; MCOPS7; microphthalmia, dermal aplasia, and sclerocornea; microphthalmia-dermal aplasia-sclerocornea syndrome; microphthalmia with linear skin defect syndrome; microphthalmia with linear skin lesions syndrome
Parent terms: is a X-linked dominant disease; is a syndromic microphthalmia; is a MLS syndrome
Evidence codes: IEA electronic annotation

Associated genes (3):
- hccsa.1 (holocytochrome c synthase a): implicated via orthology, IEA based on HCCS (Hsa)
- hccsb (holocytochrome c synthase b): implicated via orthology, IEA based on HCCS (Hsa)
- hccsa.2 (holocytochrome c synthase a, tandem duplicate 2): implicated via orthology, IEA based on HCCS (Hsa)
